Organism: Homo sapiens
Source: ChEA3 tissue library, adipose
Content: genes co-expressed with the factor in samples of this tissue

Co-expressed genes (300):
RP11-375D13.1, RP11-1H8.6, RP11-23A22.1, AC010141.6, TSPY24P, CTD-2351A8.1, HNRNPDP2, TSEN15P3, RP11-385N17.3, AC103563.7, CTD-2355J17.2, BSNDP4, RP11-417P24.1, OR9K2, UBE2V1P12, RP11-74M13.3, RPL35AP, CDY14P, CDY23P, HSFY5P, RP5-1136G13.1, CDY2B, RP3-364H10.1, RP11-419C5.3, POLR3KP1,
RP11-578F21.13, CTB-10G5.1, CTC-457E21.7, MTND3P24, OR5H4P, POU5F1P7, RPL30P16, FTHL17, TSPY9, RP11-440L16.1, RP3-455E7.1, AC009237.13, AC006989.2, RP11-560L11.1, TTC39CP1, RP11-314A15.3, RP11-438F14.10, RP11-325K19.6, KRTAP19-6, OR5D13, RP11-554L12.3, MTND4P3, RP11-572C15.3, LL22NC03-30E12.11, AP000358.5,
RP5-945F2.1, DEFB127, RP11-432M8.15, MTCO3P30, OR4C50P, CTC-360J11.7, PTMAP6, OR5W1P, CDY7P, RP3-378P9.1, AC098592.6, RP11-379J13.1, RP11-643N23.1, CTD-2057J6.1, RP1-53C18.3, RP11-983G14.2, CTD-2008P7.7, MTATP6P30, RP11-448N11.1, RP11-274M17.2, RPS27P5, COX6B1P1, COX17P1, RPL37P21, USP9YP12,
USP9YP27, FTH1P9, RP11-313I2.13, MRPS18CP4, ABHD17AP9, SURF6P1, AC005626.3, IGHV3-54, OR8I1P, RFPL4AP7, RP11-100N3.2, RP11-107P7.1, RP11-468N14.1, FAM166AP9, RP11-268I9.4, DUX4L1, DUX4L2, DUX4L3, DUX4L5, DUX4L6, ARL2BPP8, RP1-274L7.3, TSPY23P, ZYG11AP1, AC004866.3,
OR7A18P, LRRC34P2, RP11-196D18.2, CH17-223I5.10, RPS17P17, MTCYBP9, CYP2C56P, KRTAP25-1, RP11-81B23.1, CDY1B, DEFB133, USP9YP34, TRIM60P9Y, RP11-618I10.3, MTND6P33, AC009161.1, CTD-2027G2.1, CTD-2151L9.2, CTD-2358C21.2, MTCYBP6, RP11-19P22.2, RP11-331O9.2, RP11-361A23.1, RP11-475F14.1, RP11-510N19.3,
RP11-809F4.4, RPS29P26, SS18L2P2, NENFP3, RP13-577H12.3, RP11-434J24.3, RP11-175M2.1, TMEM167AP1, RP11-541G7.4, HPRT1P3, RP4-630C24.1, AC023274.4, IGKV2D-38, RAB9AP1, RAB9AP3, RP11-677O4.5, TRAPPC2P4, RP11-380I20.2, RP11-758M4.3, RP6-166C19.16, RP11-75N20.2, POM121L13P, RP5-901A4.5, CTD-2537L20.1, MGAT2P2,
RP11-321E2.11, AARS1P1, ABC8-43014700C16.1, AC005042.1, AC006335.10, AC006499.9, AC007322.3, AC007322.5, AC007742.3, AC008622.1, AC009121.1, LINC03052, AC010086.5, AC010141.8, AC010154.2, AC010518.3, AC011380.1, AC012363.1, AC016734.1, AC017019.1, AC018902.1, AC022210.1, AC026449.1, AC055866.1, AC063956.1,
AC063956.2, AC069157.1, AC069499.1, AC073130.2, AC087651.1, AC091304.1, AC097463.2, AC098784.1, AC104581.1, AC105009.1, AC126407.1, AC127391.3, AF196972.10, AL049872.1, AL133475.1, AL135842.1, AL138751.1, AL158839.1, AL162426.1, AL356135.1, AP000350.7, AP001506.1, AP001888.1, BTG4P1, CDY12P,
CDY13P, CDY15P, CDY19P, CDY8P, CH17-184J24.2, CH17-184J24.3, CH17-184J24.4, CH17-184J24.5, CH17-220P3.1, CH17-220P3.2, CH17-220P3.3, CH17-223I5.1, CH17-223I5.7, CLUHP2, COX6CP8, CR759815.1, CR847794.1, CT476828.1, CT476828.10, CT476828.12, CT476828.13, CT476828.14, CT476828.15, CT476828.16, CT476828.17,
CT476828.18, CT476828.19, CT476828.2, CT476828.23, CT476828.24, CT476828.25, CT476828.3, CT476828.4, CT476828.6, CT476828.7, CT476828.8, CT476828.9, CT47A10, CT47A2, CT47A3, CT47A4, CT47A5, CT47A6, CT47A8, CT47A9, CTA-125H2.3, CTD-2031P19.4, CTD-2057D4.2, CTD-2194M22.1, CTD-2230M5.1,
CTD-2526A2.6, CTD-3216D2.4, CU104787.1, DASS-23B5.2, DAZ3, DEFB105B, DEFB106B, DEFB113, DEFB117, DNAJC19P3, DNM1P30, DUX4L10, DUX4L11, DUX4L12, DUX4L14, DUX4L15, DUX4L21, DBET, FABP5P13, FCF1P9, GNG5P1, GS1-309P15.3, GU182338.2, GU182343.7, GU182353.5,
GU182354.3, GU182354.5, GU182355.5, GU182358.3, GU182360.3, HLA-N, HSFY6P, HSFY7P, HSFY8P, IGHD1-1, IGHD1-14, IGHD1-20, IGHD1-26, IGHD1-7, IGHD1OR15-1A, IGHD1OR15-1B, IGHD2-21, IGHD2OR15-2A, IGHD2OR15-2B, IGHD3-16, IGHD3-22, IGHD4-11, IGHD4-17, IGHD4-23, IGHD4-4

Transcription factor: BHLHE23 (basic helix-loop-helix family member e23)
